essential tremor 4
Danio rerio, Alliance of Genome Resources disease annotations

An essential tremor that has material basis in heterozygous mutation in FUS on chromosome 16p11.2.

Identifier: DOID:0111431
Synonyms: ETM4; hereditary essential tremor 4
Parent terms: is a autosomal dominant disease; is a essential tremor
Evidence codes: IEA electronic annotation

Associated genes (1):
- fus (FUS DNA/RNA binding protein): implicated via orthology, IEA based on FUS (Hsa)
